Organism: Homo sapiens
Source: Enrichr library UK Biobank GWAS v1
Set type: genes mapped to variants associated with a trait
Resource: https://www.ukbiobank.ac.uk/tag/gwas/

Genes (15):
- SLC6A8 (solute carrier family 6 member 8)
- ARGLU1 (arginine and glutamate rich 1)
- ARID1B (AT-rich interaction domain 1B)
- FBXO32 (F-box protein 32)
- KCTD8 (potassium channel tetramerization domain containing 8)
- KLF17 (KLF transcription factor 17)
- IMMP2L (inner mitochondrial membrane peptidase subunit 2)
- SGCZ (sarcoglycan zeta)
- GFRA2 (GDNF family receptor alpha 2)
- DPP10 (dipeptidyl peptidase like 10)
- TPCN1 (two pore segment channel 1)
- PRICKLE2 (prickle planar cell polarity protein 2)
- LINC01550 (long independently transcribed non-coding RNA 1550)
- ATP2B3 (ATPase plasma membrane Ca2+ transporting 3)
- PPIL6 (peptidylprolyl isomerase like 6)

Gene list: Duration of vigorous activity 914 raw
